# leukemia, acute lymphocytic, susceptibility to, 1

Organism: Homo sapiens
Source: GenCC gene-disease validity submissions

Genes (1):
- BAX (BCL2 associated X, apoptosis regulator): limited (unknown, Ambry Genetics)

Identifier: MONDO:0013108
